# meiotic chromosome condensation

Organism: Schizosaccharomyces pombe
Source: Gene Ontology annotations
Aspect: biological process
Evidence codes: IBA biological aspect of ancestor

Compaction of chromatin structure prior to meiosis in eukaryotic cells.

Genes annotated directly (1):
- cnd1 (condensin complex non-SMC subunit Cnd1): involved in, IBA

Identifier: GO:0010032
Synonyms: chromosome condensation involved in meiotic cell cycle
Parent terms: is a chromosome condensation; is a chromosome organization involved in meiotic cell cycle
